Organism: Homo sapiens
Source: Comparative Toxicogenomics Database

Marker or mechanism genes (22):
- ABCA4 (ATP binding cassette subfamily A member 4): PMID 16968212
- APOE (apolipoprotein E): PMID 16453339
- ARMS2 (age-related maculopathy susceptibility 2): PMID 17884985, 18511946, 21909106
- C1QTNF5 (C1q and TNF related 5): PMID 16123441
- C2 (complement C2): PMID 16518403
- C3 (complement C3): PMID 17767156, 24036949, 24036950, 24036952
- C9 (complement C9): PMID 24036952
- CFB (complement factor B): PMID 16518403
- CFH (complement factor H): PMID 16518403, 16754848, 17554167, 21909106, 22019782
- CFI (complement factor I): PMID 23685748, 24036952, 26691988
- ERCC6 (ERCC excision repair 6, chromatin remodeling factor): PMID 16754848
- HIC1 (HIC ZBTB transcriptional repressor 1): PMID 30742112
- NMNAT1 (nicotinamide nucleotide adenylyltransferase 1): PMID 22842229
- PARP12 (poly(ADP-ribose) polymerase family member 12): PMID 30742112
- RLBP1 (retinaldehyde binding protein 1): PMID 30742112
- RPGR (retinitis pigmentosa GTPase regulator): PMID 12160730
- SLC16A8 (solute carrier family 16 member 8): PMID 26691988
- SQSTM1 (sequestosome 1): PMID 23922739
- TIMP3 (TIMP metallopeptidase inhibitor 3): PMID 26691988
- TLR4 (toll like receptor 4): PMID 15829498
- TNFRSF10A (TNF receptor superfamily member 10a): PMID 21909106
- VEGFA (vascular endothelial growth factor A): PMID 15788408

Therapeutic target genes (1):
- MIR184 (microRNA 184): PMID 35690295

Disease: Macular Degeneration
Identifier: MESH:D008268
